Factor: BRDT (bromodomain testis associated)
Species: Homo sapiens
Database: ChIP-Atlas target genes
Method: ChIP-seq peaks within 1 kb of the transcription start site, averaged over public experiments; at most 1,000 genes are listed

Genes ranked by mean peak score (243):
RPS7, EIF4G1, RPL13, TRUB1, SF3B3, COG4, RACK1, LRP6, RPL15, NKIRAS1, ANP32E, PBLD, HNRNPH3, SAR1B, PCIF1, OCIAD1, RPL5, DDX6, LRCH3, RPS10-NUDT3, RPS10, EEF1AKMT4-ECE2, EEF1AKMT4, ALG3, RPL37,
UQCC2, DDX39B, RPRD2, PSMA2, MRPL32, SLC39A7, RXRB, CCT7, SLTM, MPDU1, LOC100996842, KMT5B, SEC62, HNRNPA3, NRDC, RPS4X, SCFD1, YWHAE, GTF2IRD2B, GTSF1, ATP13A1, NCLN, RPS6, RPL29, VPS52,
TPRA1, RPS18, MCM2, TAF6, CNPY4, PRMT2IP, VANGL2, RPS14, RPL24, MYH7B, GSS, BTBD2, ATXN7L2, SRCAP, LOC730183, RABL3, GTF2E1, RPS15A, PPP4R3A, NIPSNAP2, RPL6, RPL26, RBM14-RBM4, RBM14, SNRNP70,
PSMB5, CSDE1, ARID4A, ZKSCAN1, DYNC2I2, DMKN, NDUFB1, CPSF2, PRMT2, C14orf119, ACIN1, SEPTIN7, NUDCD3, RPL18A, PRRC2A, COPS6, STAG1, KEAP1, DCAF8, TAF4, RPS29, RPS11, GTF3C5, MCU, ZNF248,
USE1, TSC1, RBM15, GFI1B, RNPS1, TUBGCP3, TMEM18, RPL10A, NFU1, RPS24, LTO1, EIF4A2, SELENOT, SNRPB, RPTOR, MRPL42, ZNF33A, ERCC6L, SERP1, OXA1L, EIF2A, DHX36, ZBTB38, EIF2B5, MRPL27,
EME1, TCF19, PPIA, CCHCR1, RPL13A, TBL1XR1, IBA57, SMG5, CEP192, TSSK6, NDUFA13, EIF1, TMCO1, RABGGTA, PSMD2, MTRNR2L8, MDM4, FASTKD4, RPL23, RPL32, DTWD2, ARF6, RPL35, HEXIM2, BBS1,
ARPC5L, WARS2, TAF15, RPS19, MBNL1, EIF4B, MOCS3, DPM1, DHPS, ATP5MF-PTCD1, ATP5MF, RPS3, RPL7A, MED22, GEMIN7, DRAP1, DEK, C11orf68, MRPL21, IGHMBP2, TEPSIN, SDHAF3, PRRC2B, NDUFAF8, FIP1L1,
ECSIT, AIP, TPGS1, RBM34, SLCO1A2, RNF220, RPL37A, ETAA1, BRWD1, TESMIN, SIPA1L1, RPS3A, CDK13, ABTB1, MAD2L1BP, ZFX, TRA2B, GTF2IRD2, ARHGDIA, OXGR1, FAIM, DDX41, ZBTB4, POLR2A, MNAT1,
ZSWIM1, RCOR3, MIER2, PPM1G, ZNF180, SRSF6, ZNF148, TEX22, PRKDC, MCM4, HOXA3, TMEM106B, SETDB1, MRPL3, CUL5, AGPAT4, WDR5B, CHURC1-FNTB, CHURC1, GADD45GIP1, THUMPD2, E2F7, WDR75, DR1, ARHGEF7,
PTPA, MSL2, CRAT, AMACR, USP54, CIRBP, ILF3, CCT5, ATPSCKMT, GABPB1, CYB5R3, POLR2C, HNRNPUL1, PCBP1, GSK3B, RPL3, MYBL2, ATF1
